Organism: Homo sapiens
Source: DoRothEA, low-confidence levels D and E
Confidence scale: A (highest, curated) to E (lowest, predicted from motifs or co-expression)

Confidence E, positive mode of regulation (168):
CDC23, FASTKD3, ZNF75A, RIC8B, ZNF45, HAUS1, SLFN12, PRMT6, ARV1, COMMD2, ATG4C, DENND10, UTP23, RWDD2B, ASTE1, ZFP82, GEMIN6, KBTBD6, LYRM7, ABCB10, ZSCAN12, ZNF225, RCOR2, PARG, HENMT1,
TMEM218, SLC12A9, SKP2, GTF2H5, TRAPPC13, ZFP14, GPR180, TSEN2, SPMIP4, ZNF786, ZNF623, FIGNL1, MTRES1, HPF1, FANCL, YEATS2, SGO2, GORAB, MKKS, HFE, TMEM128, TIRAP, TCEAL8, MRPS14, TMEM267,
SMARCE1, ZNF652, SLC35B4, RFXAP, TCEANC2, ZNF816, ZNF43, HACD3, TTC13, MBLAC2, RAD51D, CCDC112, ZMYM1, RXYLT1, CEP78, HEATR6, POLR3G, ALKBH8, PMS1, SIRAL1, SLC35B3, RPP30, ELMOD2, ZNF311, TRAM1L1,
VPS33A, ZSCAN26, PGBD1, ZC3HC1, C4orf46, LRRCC1, GLE1, POC5, SLF2, NSL1, ZNF594, MFF, ZNF30, FERRY3, ZNF799, ZNF624, THEM4, PPP1R8, RBM45, GEMIN2, SAXO6, RFX5, VPS45, ZNF681, PUS7L,
RPAP3, ZNF195, SEPHS1, MTAP, FAIM, RWDD3, AGPS, WDCP, ZNF684, INTS2, EXO5, EXTL2, ZFP90, PIGB, SAAL1, TFCP2, CEP41, SPDL1, CYP2R1, UBL4A, ZNF174, ZNF18, DHX57, OBI1, ZNF641,
OSGEPL1, PRXL2B, C10orf88, TMEM177, TIMM21, ZCCHC9, FAM217B, TIMCC, SMARCAD1, GLT8D1, ZNF74, MRPL1, ANAPC7, CASP8AP2, DSCC1, VANGL1, BCS1L, PTCD2, HLTF, MTNAP1, SLX4, C17orf75, IFT70A, CROT, TSEN15,
LYSMD2, TMEM126B, SCNM1, ZBTB14, KDELR3, TRIM65, YAE1, FPGT, NUP42, GTF2E1, TMX3, ARPIN, ERCC4, MAP4K2, ZNF501, TMEM14A, RAD17, ZKSCAN4

Transcription factor: ZFP69 (ZFP69 zinc finger protein)
